mutation frequency: increased (aflatoxin B1)
Saccharomyces cerevisiae S288C, Saccharomyces Genome Database phenotype annotations

Parent terms: is a mutation frequency: increased

Genes whose perturbation gives this phenotype (1):
- CSM2 (Csm2p): null, classical genetics, net increase in the aflatoxin B1-associated CAN1 mutation frequency in the null relative to wt PMID:32994210
